Gene set: Glioblastoma, Mesenchymal Subtype
Species: Homo sapiens
Database: Enrichr library Elsevier Pathway Collection
Set type: genes taking part in a curated pathway
Resource: http://www.transgene.ru/disease-pathways/

Genes (9):
TRADD, CHI3L1, MERTK, CD44, RELB, MET, NF1, TNFRSF1A, PTEN
